Organism: Homo sapiens
Source: miEAA, miRTarBase mature

microRNAs (22):
- hsa-miR-103a-2-5p
- hsa-miR-128-3p
- hsa-miR-142-5p
- hsa-miR-216a-3p
- hsa-miR-27a-3p
- hsa-miR-27b-3p
- hsa-miR-335-5p
- hsa-miR-3681-3p
- hsa-miR-431-5p
- hsa-miR-4659a-3p
- hsa-miR-4659b-3p
- hsa-miR-4670-3p
- hsa-miR-4778-3p
- hsa-miR-5000-5p
- hsa-miR-511-5p
- hsa-miR-513a-5p
- hsa-miR-526b-5p
- hsa-miR-548at-5p
- hsa-miR-5590-3p
- hsa-miR-561-3p
- hsa-miR-622
- hsa-miR-6782-3p

microRNA set: PROX2
